prostaglandin E receptor activity
Mus musculus, Gene Ontology annotations

Combining with prostaglandin E (PGE(2)) to initiate a change in cell activity.

Identifier: GO:0004957
Synonyms: PGE(2) receptor activity
Parent terms: is a prostaglandin receptor activity
Aspect: molecular function
Evidence codes: IBA biological aspect of ancestor; IDA direct assay; IEA electronic annotation; IMP mutant phenotype; ISO sequence orthology; ISS sequence or structural similarity; TAS traceable author statement

Genes annotated directly (5):
- Ptger2 (prostaglandin E receptor 2 (subtype EP2)): enables, IEA; IBA; ISO
- Ptger1 (prostaglandin E receptor 1 (subtype EP1)): enables, IEA; IBA; ISO
- Hpgd (hydroxyprostaglandin dehydrogenase 15 (NAD)): enables, ISS; IEA; ISO
- Ptger3 (prostaglandin E receptor 3 (subtype EP3)): enables, IMP PMID:7733888; IDA PMID:7945376; IDA PMID:8076637; IDA PMID:8223569; 4 more
- Ptger4 (prostaglandin E receptor 4 (subtype EP4)): enables, TAS PMID:10749873; IEA; ISS; IBA; 1 more
